Organism: Homo sapiens
Source: Comparative Toxicogenomics Database

Marker or mechanism genes (4):
- MTHFD1 (methylenetetrahydrofolate dehydrogenase, cyclohydrolase and formyltetrahydrofolate synthetase 1): OMIM 601634
- MTHFR (methylenetetrahydrofolate reductase): OMIM 601634
- MTR (5-methyltetrahydrofolate-homocysteine methyltransferase): OMIM 601634
- MTRR (5-methyltetrahydrofolate-homocysteine methyltransferase reductase): OMIM 601634

Disease: Neural tube defect, folate-sensitive
Identifier: MESH:C536409
